Organism: Homo sapiens
Source: miEAA, miRTarBase mature

microRNAs (1):
hsa-miR-378a-5p

microRNA set: CACTIN
